Organism: Homo sapiens
Source: DGIdb

Targets (4):
- GRIA1 (glutamate ionotropic receptor AMPA type subunit 1): inhibitor; ChEMBL
- GRIA2 (glutamate ionotropic receptor AMPA type subunit 2): inhibitor; ChEMBL
- GRIA3 (glutamate ionotropic receptor AMPA type subunit 3): inhibitor; ChEMBL
- GRIA4 (glutamate ionotropic receptor AMPA type subunit 4): inhibitor; ChEMBL

Compound: ZONAMPANEL
